Gene list: Parietal Foramina
Species: Homo sapiens
Database: Enrichr library GeDiPNet 2023
Set type: genes associated with a disease
Resource: http://gedipnet.bicnirrh.res.in/

Genes (11):
ALX1, ALX3, ALX4, CREBBP, EP300, EXT2, FGFR2, MSX2, PHF21A, RPS19, TWIST1
